# PMC9099323-44229 2022 5 MOESM4 ESM.xlsx-Overlap UP-regulated DEGs-261 Unique DEGs In GSE8835 GSE24739 And GSE39411

Organism: Homo sapiens
Source: Enrichr library Rummagene signatures
Set type: gene sets mined from supplementary tables of open-access papers
Resource: https://rummagene.com/

Labelled up (243):
CXCL1, LMO2, CMTM7, WDR20, PRSS3P2, IL13RA1, SNX27, ID2, PDE3B, N4BP2L2, PSME4, EML4, HNRNPA1L2, KLHL24, UBE2H, SPRY1, SRPRA, C1QTNF4, IGF1R, MAU2, SOX4, SLC2A5, UTRN, BCL6, CXCL3,
POM121B, PRB2, USP42, WAC, RAB14, PIK3CG, FAM169A, HIP1R, CXCL2, NFATC2IP, HNRNPA1, TSPYL5, ZBTB7A, NIPBL, PRRC2C, PAG1, SH3BP4, DIPK1B, AQP3, JAM2, LMAN1, CDK6, CERK, RASSF2, ABTB3,
ZBTB16, PIAS1, HNRNPH3, ITGA4, NKTR, RHBDF2, AKAP9, PRB4, PRPF40A, SPAG9, SLC40A1, NUCB2, KCTD12, BCLAF1, LST1, TNPO2, BMAL1, HNRNPA1L3, PRP4K, TMEM87A, NUDT7, AREG, UBAP2L, AFF3, EPB41L2,
RUFY2, IGLL1, PLA2G6, PPM1A, EPB41L3, YTHDC2, LYZ, IVNS1ABP, NREP, ITM2C, NLRP1, SORL1, SETD5, RORA, RREB1, HERC1, TNIK, TASOR2, PGAP1, HS3ST3B1, MS4A7, PRSS3, RBM25, PMEPA1, SLC16A14,
ADSS2, DENND3, RIF1, OR1A1, PRSS2, HEY1, SPPL2B, YTHDC1, SCN3A, TPP2, HEG1, EEIG2, GPR137B, PDE4D, TNFAIP2, CNOT6L, PRSS1, KMT2A, POM121C, TMEM273, PTPRC, COL5A1, SLC5A3, ANAPC2, KSR1,
CST3, CR1L, MECP2, GPR65, JCHAIN, PRH2, IQSEC1, GNAQ, SGSM2, PROSER1, ARPC2, PCIF1, MKRN4P, CALR, DACH1, TSPYL2, PFKFB3, LAT2, RBM26, VAMP2, NDUFB8, TMEM41B, ATG14, JAM3, MSMO1,
FOXJ2, ABCG1, POM121, IDS, DLL1, CD38, KAT6A, CD47, SLC25A3, TUSC1, PRH1, GRK2, MR1, KLF12, NIBAN1, CYTH3, DVL3, ABL1, PLEKHB2, SDK2, EBF1, TCF12, FURIN, HIF1A, SLC25A36,
PKP4, CDC14A, BTNL9, PSMB1, DHX15, ARMCX3, KPNA6, HELZ, RNF24, GLRX, SLCO3A1, PAM, FTH1, PRKACB, UBL3, SATB1, CSGALNACT1, LGMN, MAP3K20, NUP50, INAFM2, MALT1, THOC2, SPTAN1, TCF4,
SPTBN1, RAB2A, CSF2RB, CNOT4, DCAF8, EP300, IL7R, CDH2, NR1D2, IGLL5, PRB1, RADX, CREBRF, DDX21, FBXO3, FMNL1, SNX22, GATM, TMEM243, DOCK10, RFLNB, SMAD3, SSPN, ALG9, STAT4,
IFI44, CR1, PRDM1, OR1A2, MKRN1, ARID4A, HTR3A, ANXA1, PABPN1, SUPT6H, ATG16L1, GNB4, CYBB, GATA2, KIT, PRB3, EFHC2, BSDC1

Study: PMC9099323, GSE8835, GSE24739, GSE39411
